Set: TG(18:0/22:6(4Z,7Z,10Z,13Z,16Z,19Z)/20:3n6)
Species: Homo sapiens
Database: Harmonizome dataset HMDB Metabolites of Enzymes
Link: http://www.hmdb.ca/metabolites/HMDB45439
Set type: metabolite
Association: protein-metabolite associations by manual literature curation
Measurement: association by literature curation

Genes (34):
APOA1, APOA4, APOA5, APOB, APOC3, APOE, CD36, CEL, CES1, CETP, CPT1A, CPT1B, CPT2, DGAT1, DGAT2, LIPA, LIPC, LIPE, LIPF, LIPG, LPL, MGLL, MOGAT1, MOGAT2, MOGAT3,
MTTP, P4HB, PLB1, PNLIP, PNLIPRP1, PNLIPRP2, PNPLA3, PNPLA4, SLC27A1
